Gene set: Capecitabine
Species: Homo sapiens
Database: Harmonizome dataset HMDB Metabolites of Enzymes
Link: http://www.hmdb.ca/metabolites/HMDB15233
Set type: metabolite
Association: protein-metabolite associations by manual literature curation
Measurement: association by literature curation

Genes (7):
- TYMS (thymidylate synthetase)
- CES2 (carboxylesterase 2)
- CYP2C9 (cytochrome P450 family 2 subfamily C member 9)
- CES1 (carboxylesterase 1)
- DPYD (dihydropyrimidine dehydrogenase)
- TYMP (thymidine phosphorylase)
- CDA (cytidine deaminase)
